Relations of Homo sapiens TECPR1 in curated interaction databases, through Pathway Commons

TECPR1 interacts with ATG12 (IntAct/BioGRID) [PMID 20562859, 22342342, 35271311]; ATG3 (IntAct/BioGRID) [PMID 20562859]; ATG5 (IntAct/BioGRID) [PMID 20562859, 22342342, 25484072, 31636955, 32296183, 33961781]; BECN1 (IntAct) [PMID 20562859]; CFTR (IntAct) [PMID 29924966]; COL18A1 (IntAct/BioGRID) [PMID 20562859]; FYCO1 (IntAct) [PMID 20562859]; H1-2 (IntAct/BioGRID) [PMID 30021884]; MCMBP (IntAct/BioGRID) [PMID 20562859]; PLOD3 (IntAct/BioGRID) [PMID 20562859]; PRPF8 (IntAct/BioGRID) [PMID 30021884]; RIGI (BioGRID) [PMID 32513696]; STXBP1 (IntAct) [PMID 31413325]; TRAPPC11 (IntAct/BioGRID) [PMID 20562859]; TRAPPC12 (IntAct/BioGRID) [PMID 20562859]; TRAPPC8 (IntAct/BioGRID) [PMID 20562859]; TRIM67 (BioGRID) [PMID 36215168].
TECPR1 is in a complex with ATG12 (IntAct) [PMID 14681455, 25787994]; ATG5 (IntAct) [PMID 14681455, 25787994].